Organism: Aspergillus nidulans FGSC A4
Source: Gene Ontology annotations
Aspect: biological process
Evidence codes: IEA electronic annotation

Genes annotated directly (1):
- ANIA_07707 (alpha-actinin, sarcomeric (f-actin cross linking protein)): involved in, IEA

GO term: actomyosin contractile ring assembly actin filament bundle convergence
A process of actin filament bundle distribution that occurs in the context of assembling an actomyosin contractile ring during cytokinesis, and that results in the compaction of actin filaments into a tight ring.
Identifier: GO:0071520
Synonyms: actin filament bundle convergence involved in cytokinetic actomyosin contractile ring assembly
Parent terms: is a actin filament bundle convergence; is a actomyosin contractile ring assembly actin filament organization
